Organism: Homo sapiens
Source: miEAA, NPInter mature

microRNAs (17):
hsa-miR-324-3p, hsa-miR-1298-5p, hsa-miR-187-3p, hsa-miR-382-5p, hsa-miR-493-5p, hsa-miR-500b-5p, hsa-miR-144-3p, hsa-miR-377-3p, hsa-miR-409-5p, hsa-miR-329-3p, hsa-miR-212-5p, hsa-miR-142-3p, hsa-miR-455-3p, hsa-miR-362-5p, hsa-miR-129-5p, hsa-miR-5590-3p, hsa-miR-384

microRNA set: NONHSAG052830
